# negative regulation of mitochondrial depolarization

Organism: Homo sapiens
Source: Gene Ontology annotations
Aspect: biological process
Evidence codes: IDA direct assay; IEA electronic annotation; IMP mutant phenotype; ISS sequence or structural similarity; TAS traceable author statement

Any process that stops, prevents, or reduces the frequency, rate or extent of the change in the membrane potential of the mitochondria from negative to positive.

Genes annotated directly (7):
- ALB (albumin): involved in, IDA PMID:16153637
- BCL2 (BCL2 apoptosis regulator): involved in, TAS PMID:9027314
- BOK (BCL2 family apoptosis regulator BOK): involved in, IEA
- FZD9 (frizzled class receptor 9): involved in, ISS
- GOT1 (glutamic-oxaloacetic transaminase 1): involved in, IEA
- IFI6 (interferon alpha inducible protein 6): involved in, IMP PMID:15685448
- SRC (SRC proto-oncogene, non-receptor tyrosine kinase): involved in, IMP PMID:19767770

Identifier: GO:0051902
Synonyms: down regulation of mitochondrial depolarization; down-regulation of mitochondrial depolarization; downregulation of mitochondrial depolarization
Parent terms: is a regulation of mitochondrial depolarization; is a negative regulation of membrane depolarization
Regulates: negatively regulates mitochondrial depolarization
